microRNA set: XAF1
Species: Homo sapiens
Database: miEAA, NPInter mature

microRNAs (22):
hsa-miR-620, hsa-miR-577, hsa-miR-1539, hsa-miR-532-3p, hsa-miR-1911-3p, hsa-miR-1322, hsa-miR-1238-3p, hsa-miR-1272, hsa-miR-4770, hsa-miR-378c, hsa-miR-185-3p, hsa-miR-340-3p, hsa-miR-6088, hsa-miR-4644, hsa-miR-1270, hsa-miR-937-3p, hsa-miR-3163, hsa-miR-143-3p, hsa-miR-138-1-3p, hsa-miR-7-2-3p, hsa-miR-412-3p, hsa-miR-576-3p
